DNAH12 (Homo sapiens): relations recorded in curated interaction databases

DNAH12 interacts with AKAP1 (BioGRID) [PMID 33961781]; AMFR (BioGRID) [PMID 33961781]; ARF4 (BioGRID) [PMID 24337577]; ARHGEF4 (BioGRID) [PMID 33961781]; ATP2A2 (BioGRID) [PMID 24337577]; CCDC8 (BioGRID) [PMID 31343991]; CDKAL1 (BioGRID) [PMID 33961781]; CIT (BioGRID) [PMID 31586073]; CLCN3 (BioGRID) [PMID 33961781]; COQ8B (IntAct/BioGRID) [PMID 32707033]; CUL5 (BioGRID) [PMID 24337577]; CYC1 (BioGRID) [PMID 24337577]; DNAJC11 (BioGRID) [PMID 33961781]; ELOB (BioGRID) [PMID 24337577]; ELOC (BioGRID) [PMID 24337577]; EMD (BioGRID) [PMID 24337577]; ESYT1 (BioGRID) [PMID 33961781]; FKBP8 (BioGRID) [PMID 33961781]; FRMD5 (BioGRID) [PMID 33961781]; GALK1 (BioGRID) [PMID 24337577]; GPAT2 (BioGRID) [PMID 33961781]; HSDL1 (BioGRID) [PMID 33961781]; LATS1 (BioGRID) [PMID 35941108]; MAK (IntAct/BioGRID) [PMID 32707033]; MAOB (BioGRID) [PMID 33961781].
DNAH12 interacts with MARCHF7 (BioGRID) [PMID 33961781]; MFF (BioGRID) [PMID 33961781]; MYO19 (BioGRID) [PMID 33961781]; NES (IntAct/BioGRID) [PMID 30021884]; NOTCH2 (BioGRID) [PMID 24337577]; NR3C1 (BioGRID) [PMID 31182584]; OCIAD2 (IntAct/BioGRID) [PMID 30021884]; OSBPL8 (BioGRID) [PMID 33961781]; PGAM5 (BioGRID) [PMID 24337577]; PHB2 (BioGRID) [PMID 24337577]; PNPLA2 (BioGRID) [PMID 33961781]; POTEF (BioGRID) [PMID 28514442, 33961781]; PPP1R15B (BioGRID) [PMID 33961781]; PRKN (BioGRID) [PMID 35256949]; PTPN1 (BioGRID) [PMID 33961781]; RHOT1 (BioGRID) [PMID 33961781]; RHOT2 (BioGRID) [PMID 33961781]; RPL23 (BioGRID) [PMID 24337577]; RPS16 (BioGRID) [PMID 24337577]; SLC25A1 (BioGRID) [PMID 24337577]; SLC25A5 (BioGRID) [PMID 24337577]; SLC25A6 (BioGRID) [PMID 24337577]; SLC27A3 (BioGRID) [PMID 33961781]; SREBF1 (BioGRID) [PMID 33961781]; SSR4 (BioGRID) [PMID 24337577].
DNAH12 interacts with SYBU (BioGRID) [PMID 33961781]; TOMM40 (BioGRID) [PMID 33961781]; TRABD (BioGRID) [PMID 33961781]; TUBA1A (BioGRID) [PMID 33961781]; TUFM (BioGRID) [PMID 24337577]; UCHL1 (BioGRID) [PMID 32120844]; VAPA (BioGRID) [PMID 24337577]; VDAC1 (BioGRID) [PMID 24337577]; VRK2 (BioGRID) [PMID 33961781].